Organism: Homo sapiens
Source: Enrichr library Rare Diseases AutoRIF ARCHS4 Predictions
Set type: genes associated with a disease
Resource: https://amp.pharm.mssm.edu/geneshot/

Genes (200):
DIO1, KLF9, CYB5A, ANG, EHBP1L1, SYNM, TMT1A, EPHX1, FETUB, OBSCN, FHL1, OTC, TNS2, CPB2, LDHD, SORBS1, H6PD, MYOM1, ARG1, PLAC9, CES1, CFHR2, CMYA5, C4BPA, CCDC69,
SLC38A3, CYP27A1, STBD1, ORM2, KIF1C, CASQ2, C3, FGB, C2, RGN, AQP1, PRODH2, SLC7A7, PAH, MYOZ2, VTN, CLIC5, PGAM2, PEBP4, PGM1, FBP1, C8A, ADPRH, LRRC14B, AGXT2,
CLEC3B, TMEM176A, MAOA, ACTN2, GHR, MAOB, TCEA3, TCAP, DPYS, KNG1, GLYAT, SLC10A1, FMO5, GPD1L, SERPINC1, RP4-608O15.3, CTSH, CFHR1, TNNC1, MYOM3, C1S, SEMA3G, ZBTB47, SGCG, PLA2G12B,
SLCO2B1, CYP4A22, RP5-966M1.6, PHYH, CYP2D6, TRIM54, HSPB6, FITM1, ITIH1, FHL5, FXYD1, HAO2, UGT1A4, HMGCS2, AMBP, CFHR5, SLN, ABCA8, HPR, C6, SYNPO, CYP4A11, CD14, TNS1, ABCB4,
ACSM5, SERPINF1, PERM1, DCAF6, APOC4, SELENOP, APOC4-APOC2, F2, SERPINA4, TXLNB, C10orf71, AGER, PON1, FYCO1, ACSL1, AGXT, INHBC, PNPLA2, FBXO40, ITGA7, GPD1, CYP2E1, RBP4, GPT, MYOM2,
RXRA, ECHDC2, LDB3, ALDH2, HPN, COQ8A, MTARC2, C1QC, APOC3, HSD17B6, UGT3A1, DES, BHMT2, DHRS7C, AQP7, CYP2C8, SLC22A7, HJV, MAT1A, PFKFB1, CEBPA, APCS, NRAP, GSN, HNMT,
GYS2, TNXB, LIMS2, PDE4DIP, NUCB1, AGT, PLG, ADH1A, FMOD, GJB1, AADAC, C1R, ECM2, EPAS1, AOC3, CKMT2, APOC1, CYP2J2, AGL, ALDH4A1, CRAT, FGG, OGDH, TMEM82, UGT2B7,
AFM, TRDN, STOM, ANGPTL3, RHOQ, HPX, PPFIBP2, ACOX2, HSPB2-C11orf52, CYP2C9, CFH, STYXL2, ACAA1, SMLR1, LMOD2, APOA2, F13B, TMEM37, GPIHBP1, ADH1B, SERPING1, SEC16B, FZD4, SLC2A2, MB

Gene set: Currarino triad
